negative regulation of TOR signaling (GO:0032007)
Caenorhabditis elegans, WormEnrichr library GO Biological Process AutoRIF Predicted zscore

Set type: genes predicted for the term from their co-expression with genes already linked to it

Genes (200):
abts-3, ace-2, acy-3, aex-3, akap-1, alg-1, apa-2, asd-2, atgp-1, B0198.3, bam-2, bar-1, blmp-1, bug-1, C14A4.12, C24A8.6, C34F6.10, C44H9.5, camt-1, cca-1, ccch-1, cdh-1, cebp-1, ceh-18, cfi-1,
clc-8, crim-1, cst-2, daf-5, deb-1, dep-1, dip-2, dlk-1, dnbp-1, drh-2, dyc-1, dyn-1, dys-1, eat-6, egl-10, egl-15, egl-19, egl-30, egl-44, egl-8, eps-8, exc-7, F26F12.3, F28C1.3, F32B5.7,
F39C12.1, F43B10.1, F46G10.2, F54D1.6, F59E12.6, fln-2, frm-3, frm-7, gap-1, gbb-1, gei-1, gon-2, gpb-1, hda-4, hif-1, hir-1, hlb-1, hlh-11, hlh-30, ifo-1, inx-1, inx-5, ist-1, jac-1, jph-1,
K05F1.6, K09F5.6, K10C3.4, kcc-2, ketn-1, kin-2, kin-29, kin-36, klp-4, let-23, let-526, let-756, lev-10, lin-14, lin-17, lin-59, lpr-2, lst-6, M02E1.1, magi-1, mca-3, mgl-2, mig-38, miz-1, mlk-1,
mnk-1, mpz-1, mrp-2, myo-2, myo-6, myrf-2, ncr-1, ncx-2, nep-11, nep-2, nhl-2, nhr-1, nhr-119, nhr-120, nhr-14, nhr-3, nhr-45, nhx-4, nkb-1, nlg-1, nlr-1, nsy-1, olrn-1, pac-1, pan-1,
par-1, pat-12, pde-4, pdfr-1, pes-7, pitp-1, pkc-1, plc-1, plx-1, plx-2, pqn-62, pry-1, ptp-1, ptp-3, R04E5.8, rbc-1, rig-3, rpm-1, rskn-2, saeg-1, sca-1, scd-1, sek-1, sem-4, shn-1,
slo-1, sma-9, smp-1, soc-2, spc-1, spv-1, srr-4, sup-37, T01D3.3, T13H5.1, T21B6.3, T23F2.2, tag-278, tat-2, tax-6, tom-1, tpa-1, tps-1, tub-2, twk-8, unc-10, unc-103, unc-116, unc-13, unc-14,
unc-16, unc-2, unc-36, unc-44, unc-53, unc-68, unc-70, unc-73, unc-82, unc-83, unc-9, unk-1, vab-10, vhp-1, W06H8.6, wdfy-3, wdr-62, xbx-5, Y43F8C.3, Y71G10AR.4, ZC190.4, ZC455.1, zfh-2, zfp-1, zoo-1
